epiphysis (part 2 of 2)
Danio rerio, Alliance of Genome Resources curated wild-type expression

A circumscribed swelling, includes the pineal primordium that appears late in the segmentation period in the dorsal midline of the diencephalon.  It is located directly rostral to the posterior commissure and dorsal to the habenular commissure.

Identifier: ZFA:0000019
Synonyms: corpus pineale; pineal gland; pineal organ
Parent terms: is a anatomical entity; is a multi-tissue structure; part of visual system; part of endocrine system; part of pineal complex
Child terms with annotated genes: epiphyseal cluster (2); pinealocyte (5)
Aspect: zebrafish anatomy

Genes expressed here, continued:
- mat2aa: (Hatching:Long-pec, RNA in situ) PMID:23283723
- mbnl2: (Pharyngula:Prim-5, RNA in situ); (Hatching:Long-pec, RNA in situ) PMID:21303839
- mc1r: (Adult, RT-PCR) PMID:28317906
- mc3r: (Adult, RT-PCR) PMID:28317906
- mc4r: (Adult, RT-PCR) PMID:28317906
- me2: (Pharyngula:High-pec, RNA in situ); (Pharyngula:Prim-5, RNA in situ); 5 more
- memo1: (Segmentation:14-19 somites, RNA in situ)
- mgll: (Segmentation:26+ somites, RNA in situ) PMID:27623930; (Pharyngula:Prim-5, RNA in situ) PMID:27623930
- mid1ip1b: (Segmentation:20-25 somites, RNA in situ); (Segmentation:26+ somites, RNA in situ); 1 more
- midn: (Segmentation:14-19 somites, RNA in situ)
- mir92b: (Larval:Day 5, RNA in situ) PMID:17711588
- mitfb: (Pharyngula:Prim-5, RNA in situ) PMID:11543618; (Pharyngula:Prim-5, RNA in situ) PMID:16300752; 1 more
- mmp2: (Pharyngula:Prim-5, RNA in situ); (Segmentation:20-25 somites, RNA in situ); 1 more
- mpp2b (MAGUK p55 scaffold protein 2b): (Pharyngula:Prim-5, RNA in situ); (Pharyngula:Prim-25, RNA in situ); 3 more
- mpped2: (Segmentation:20-25 somites, RNA in situ); (Segmentation:26+ somites, RNA in situ); 1 more
- msi2b: (Pharyngula:Prim-15, RNA in situ) PMID:24420905; (Pharyngula:Prim-5, RNA in situ) PMID:24420905
- mycn: (Pharyngula:Prim-5, RNA in situ) PMID:15661639
- napbb: (Pharyngula:Prim-15, RNA in situ) PMID:23725763
- ncam1a: (Pharyngula:Prim-25, immunohistochemistry) PMID:21890892
- ncam1b: (Pharyngula:Prim-25, immunohistochemistry) PMID:21890892
- ndrg1a (N-myc downstream regulated 1a): (Pharyngula:Prim-5, RNA in situ) PMID:34665878; (Pharyngula:Prim-5, RNA in situ); 2 more
- ndrg1b: (Hatching:Pec-fin, RNA in situ) PMID:23284293; (Hatching:Long-pec, RNA in situ) PMID:23284293
- ndrg3b: (Pharyngula:Prim-15, RNA in situ); (Hatching:Long-pec, RNA in situ); 3 more
- necap1: (Segmentation:20-25 somites, RNA in situ); (Pharyngula:Prim-15, RNA in situ); 5 more
- nectin1a: (Larval:Protruding-mouth, RNA in situ) PMID:19097185; (Hatching:Long-pec, RNA in situ) PMID:19097185; 1 more
- nectin1b: (Larval:Protruding-mouth, RNA in situ) PMID:19097185; (Pharyngula:Prim-25, RNA in situ) PMID:19097185
- negr1: (Larval:Day 5, RNA in situ) PMID:38540422; (Pharyngula:Prim-5, RNA in situ) PMID:38540422
- neurod1: (Hatching:Long-pec, RNA in situ); (Segmentation:20-25 somites, RNA in situ) PMID:21558377; 4 more
- neurod4: (Pharyngula:Prim-25, RNA in situ) PMID:27387288
- neurog1: (Pharyngula:Prim-25, RNA in situ) PMID:27387288; (Hatching:Long-pec, RNA in situ) PMID:17074092
- nfil3-2: (Hatching:Long-pec, RNA in situ) PMID:20854132
- nfil3-5: (Hatching:Long-pec, RNA in situ) PMID:20854132
- nfil3-6: (Segmentation:20-25 somites, RNA in situ); (Segmentation:14-19 somites, RNA in situ); 9 more
- nherf1a: (Pharyngula:High-pec, RNA in situ); (Hatching:Long-pec, RNA in situ); 5 more
- nme2a: (Pharyngula:Prim-25, RNA in situ); (Pharyngula:Prim-15, RNA in situ); 2 more
- nol4lb: (Pharyngula:Prim-5, RNA in situ) PMID:26934290; (Segmentation:26+ somites, RNA in situ) PMID:26934290; 1 more
- noto: (Segmentation:26+ somites, RNA in situ) PMID:23201575; (Pharyngula:Prim-5, RNA in situ) PMID:19383152; 12 more
- npb (neuropeptide B): (Segmentation:20-25 somites, RNA in situ); (Pharyngula:Prim-15, RNA in situ); 5 more
- npdc1a (neural proliferation, differentiation and control, 1a): (Segmentation:26+ somites, RNA in situ); (Larval:Day 5, RNA in situ); 2 more
- nptnb: (Segmentation:26+ somites, RNA in situ); (Pharyngula:Prim-15, RNA in situ); 5 more
- nr1d1: (Hatching:Long-pec, RNA in situ) PMID:17496157; (Hatching:Long-pec, RNA in situ) PMID:10894777; 5 more
- nr1d2a: (Hatching:Long-pec, RNA in situ) PMID:17496157
- nr1d2b: (Pharyngula:Prim-5, RNA in situ); (Segmentation:26+ somites, RNA in situ); 5 more
- nr2e3: (Segmentation:14-19 somites, RNA in situ) PMID:27317804; (Segmentation:14-19 somites, RNA in situ); 19 more
- nr6a1a: (Segmentation:14-19 somites, RNA in situ) PMID:40610405
- nrp2b: (Hatching:Long-pec, RNA in situ); (Pharyngula:Prim-25, RNA in situ); 5 more
- nrsn1: (Segmentation:20-25 somites, RNA in situ); (Pharyngula:Prim-5, RNA in situ); 5 more
- nsfa: (Segmentation:26+ somites, RNA in situ); (Pharyngula:Prim-5, RNA in situ); 3 more
- nsmfb (NMDA receptor synaptonuclear signaling and neuronal migration factor b): (Hatching:Long-pec, RNA in situ) PMID:19097186; (Larval:Protruding-mouth, RNA in situ) PMID:19097186
- ntm: (Segmentation:26+ somites, RNA in situ); (Segmentation:20-25 somites, RNA in situ); 5 more
- ntrk3a: (Pharyngula:Prim-5, RNA in situ) PMID:29322524; (Pharyngula:Prim-5, RNA in situ) PMID:25179866
- ntsr1: (Hatching:Long-pec, RNA in situ) PMID:25421126; (Pharyngula:Prim-5, RNA in situ) PMID:25421126
- nxph1: (Pharyngula:Prim-5, RNA in situ) PMID:23880144; (Pharyngula:Prim-25, RNA in situ) PMID:23880144
- olfm1a: (Segmentation:26+ somites, RNA in situ); (Pharyngula:Prim-5, RNA in situ); 1 more
- onecutl: (Hatching:Long-pec, RNA in situ); (Segmentation:14-19 somites, RNA in situ); 6 more
- opcml: (Pharyngula:High-pec, RNA in situ); (Segmentation:26+ somites, RNA in situ); 7 more
- opn1lw1: (Segmentation:20-25 somites, RNA in situ); (Hatching:Long-pec, RNA in situ) PMID:18597743; 9 more
- opn1lw2: (Adult, expression assay) PMID:26450929
- opn1mw1: (Larval:Protruding-mouth, RNA in situ) PMID:23458150; (Adult, expression assay) PMID:26450929
- opn1mw2: (Adult, expression assay) PMID:26450929
- opn1mw3: (Adult, expression assay) PMID:26450929
- opn1mw4: (Adult, expression assay) PMID:26450929
- opn1sw1: (Adult, expression assay) PMID:26450929
- opn1sw2: (Adult, expression assay) PMID:26450929
- opn3: (Adult, expression assay) PMID:26450929
- opn4.1: (Adult, expression assay) PMID:26450929; (Adult, RNA in situ) PMID:35233929
- opn4b: (Adult, expression assay) PMID:26450929
- opn4xa: (Adult, expression assay) PMID:26450929
- opn4xb: (Larval:Protruding-mouth, RT-PCR) PMID:20886157; (Larval:Day 4, RT-PCR) PMID:20886157; 5 more
- opn5: (Adult, expression assay) PMID:26450929
- opn6a: (Adult, expression assay) PMID:26450929
- opn6b: (Adult, expression assay) PMID:26450929
- opn7a: (Adult, expression assay) PMID:26450929
- opn7c: (Adult, expression assay) PMID:26450929
- opn7d: (Adult, expression assay) PMID:26450929
- opn8a: (Adult, expression assay) PMID:26450929
- opn8b: (Adult, expression assay) PMID:26450929
- opn8c (opsin 8, group member c): (Adult, expression assay) PMID:26450929
- opn9: (Adult, expression assay) PMID:26450929
- oprd1a: (Pharyngula:Prim-5, RNA in situ) PMID:18082336
- oprd1b: (Pharyngula:Prim-5, RNA in situ) PMID:18082336
- oprm1: (Pharyngula:Prim-5, RNA in situ) PMID:18082336
- otomp: (Pharyngula:High-pec, RNA in situ); (Hatching:Long-pec, RNA in situ); 5 more
- otx1: (Segmentation:14-19 somites, RNA in situ) PMID:8619954; (Pharyngula:Prim-5, RNA in situ) PMID:8619954; 1 more
- otx2a: (Pharyngula:Prim-5, RNA in situ) PMID:8619954; (Segmentation:20-25 somites, RNA in situ) PMID:8619954
- otx2b: (Segmentation:10-13 somites, RNA in situ) PMID:7893604; (Segmentation:10-13 somites, RNA in situ) PMID:9007240; 1 more
- otx5 (orthodenticle homolog 5): (Pharyngula:Prim-15, RNA in situ) PMID:29488319; (Pharyngula:Prim-15, RNA in situ); 43 more
- pacrg: (Pharyngula:Prim-5, RNA in situ); (Segmentation:20-25 somites, RNA in situ); 1 more
- pacsin1a: (Hatching:Long-pec, RNA in situ); (Segmentation:26+ somites, RNA in situ); 5 more
- pafah1b1b: (Larval:Protruding-mouth, RNA in situ) PMID:19822223
- pals2b: (Segmentation:20-25 somites, RNA in situ); (Pharyngula:Prim-25, RNA in situ); 6 more
- parapinopsina: (Larval:Days 7-13, RNA in situ) PMID:30322939; (Adult, RNA in situ) PMID:33579376; 3 more
- parapinopsinb: (Larval:Day 4, RT-PCR) PMID:20886157; (Larval:Protruding-mouth, RT-PCR) PMID:20886157; 5 more
- parietopsin: (Adult, expression assay) PMID:26450929; (Larval:Days 7-13, RNA in situ) PMID:30322939; 6 more
- pawr: (Pharyngula:Prim-5, RNA in situ); (Segmentation:26+ somites, RNA in situ); 3 more
- pax2a: (Pharyngula:Prim-5, RNA in situ) PMID:19840756
- pax6a: (Pharyngula:Prim-25, RNA in situ) PMID:27387288
- pax6b: (Pharyngula:Prim-5, RNA in situ); (Segmentation:14-19 somites, RNA in situ) PMID:9831649; 1 more
- pbxip1b: (Pharyngula:Prim-5, RNA in situ); (Segmentation:20-25 somites, RNA in situ); 1 more
- pcdh10b: (Segmentation:26+ somites, RNA in situ) PMID:16261626; (Segmentation:20-25 somites, RNA in situ) PMID:16261626; 4 more
- pcdh15a: (Larval:Protruding-mouth, RNA in situ) PMID:15634702
- pcdh15b: (Hatching:Long-pec, RNA in situ) PMID:15634702; (Larval:Day 5, RNA in situ) PMID:15634702; 1 more
- pcp4a: (Pharyngula:Prim-15, RNA in situ) PMID:16506201; (Hatching:Long-pec, RNA in situ) PMID:16506201
- pcyt2: (Pharyngula:High-pec, RNA in situ); (Pharyngula:Prim-15, RNA in situ); 5 more
- pde6c: (Hatching:Long-pec, RNA in situ) PMID:18077698
- pde6d (phosphodiesterase 6D, cGMP-specific, rod, delta): (Hatching:Long-pec, RNA in situ); (Segmentation:20-25 somites, RNA in situ); 5 more
- pde6ga (phosphodiesterase 6G, cGMP-specific, rod, gamma, paralog a): (Pharyngula:High-pec, RNA in situ); (Pharyngula:Prim-25, RNA in situ); 3 more
- pde6gb: (Segmentation:26+ somites, RNA in situ); (Segmentation:20-25 somites, RNA in situ); 4 more
- pde6hb: (Segmentation:20-25 somites, RNA in situ); (Pharyngula:Prim-15, RNA in situ); 6 more
- pdia8: (Segmentation:20-25 somites, RNA in situ); (Segmentation:26+ somites, RNA in situ); 1 more
- pdlim1: (Pharyngula:Prim-15, RNA in situ) PMID:17045553; (Hatching:Long-pec, RNA in situ) PMID:17045553
- penka: (Pharyngula:Prim-25, RNA in situ); (Segmentation:20-25 somites, RNA in situ); 3 more
- per2: (Pharyngula:Prim-5, RNA in situ) PMID:15869567; (Hatching:Long-pec, RNA in situ) PMID:15869567; 1 more
- per3: (Larval:Protruding-mouth, RNA in situ) PMID:18597743
- phyhiplb: (Segmentation:20-25 somites, RNA in situ); (Pharyngula:Prim-5, RNA in situ); 5 more
- pitx2: (Segmentation:26+ somites, RNA in situ) PMID:23201575
- pkma: (Pharyngula:Prim-15, RNA in situ); (Pharyngula:Prim-25, RNA in situ); 2 more
- plp2b (proteolipid protein 2b): (Pharyngula:Prim-5, RNA in situ); (Segmentation:26+ somites, RNA in situ); 1 more
- plpp7a: (Segmentation:20-25 somites, RNA in situ); (Pharyngula:Prim-15, RNA in situ); 3 more
- plxna3: (Pharyngula:Prim-5, RNA in situ) PMID:17475806
- pnp6: (Segmentation:20-25 somites, RNA in situ); (Pharyngula:Prim-5, RNA in situ); 3 more
- ppa1a: (Pharyngula:High-pec, RNA in situ); (Pharyngula:Prim-5, RNA in situ); 5 more
- ppargc1a: (Segmentation:26+ somites, RNA in situ); (Segmentation:20-25 somites, RNA in situ); 2 more
- ppdpfa (pancreatic progenitor cell differentiation and proliferation factor a): (Segmentation:26+ somites, RNA in situ); (Pharyngula:Prim-25, RNA in situ) PMID:19067490; 10 more
- ppdpfb: (Larval:Day 5, RNA in situ); (Pharyngula:Prim-25, RNA in situ); 3 more
- ppm1e: (Hatching:Long-pec, RNA in situ) PMID:17169323
- ppp1r13ba: (Hatching:Long-pec, RNA in situ); (Pharyngula:Prim-15, RNA in situ); 5 more
- ppp3cca: (Pharyngula:Prim-25, RNA in situ); (Segmentation:20-25 somites, RNA in situ); 3 more
- ppp3ccb: (Larval:Protruding-mouth, RNA in situ) PMID:20652955
- ppp3r1a: (Larval:Protruding-mouth, RNA in situ) PMID:20652955
- ppp3r1b: (Larval:Protruding-mouth, RNA in situ) PMID:20652955
- prickle2b: (Segmentation:26+ somites, RNA in situ); (Pharyngula:Prim-5, RNA in situ); 1 more
- prmt9 (protein arginine methyltransferase 9): (Hatching:Long-pec, RNA in situ) PMID:41260215
- prom1a: (Hatching:Long-pec, RNA in situ) PMID:20503380; (Pharyngula:Prim-5, RNA in situ) PMID:20503380; 1 more
- prom1b: (Segmentation:26+ somites, RNA in situ); (Pharyngula:Prim-25, RNA in situ); 5 more
- prune2: (Pharyngula:Prim-5, RNA in situ) PMID:28300657
- ptenb: (Segmentation:14-19 somites, RNA in situ) PMID:16193492
- pth2ra: (Pharyngula:Prim-5, RNA in situ) PMID:21880859
- ptprn2l: (Pharyngula:Prim-5, RNA in situ); (Segmentation:20-25 somites, RNA in situ); 1 more
- ptprz1b: (Segmentation:20-25 somites, RNA in situ); (Pharyngula:Prim-5, RNA in situ); 1 more
- qkia: (Pharyngula:Prim-25, RNA in situ); (Pharyngula:Prim-15, RNA in situ)
- qsox1 (quiescin Q6 sulfhydryl oxidase 1): (Pharyngula:Prim-15, RNA in situ); (Segmentation:20-25 somites, RNA in situ); 3 more
- rab14: (Segmentation:20-25 somites, RNA in situ); (Segmentation:26+ somites, RNA in situ); 1 more
- rab3ip: (Pharyngula:Prim-25, RNA in situ); (Pharyngula:Prim-5, RNA in situ); 3 more
- rasl11b: (Pharyngula:Prim-5, RNA in situ) PMID:18197245
- rassf8b: (Pharyngula:High-pec, RNA in situ); (Hatching:Long-pec, RNA in situ); 3 more
- rbp3 (retinol binding protein 3): (Larval:Protruding-mouth, RNA in situ) PMID:17070801
- rbp4l: (Hatching:Long-pec, RNA in situ); (Pharyngula:High-pec, RNA in situ); 6 more
- rbp5: (Segmentation:14-19 somites, RNA in situ); (Hatching:Long-pec, RNA in situ); 6 more
- rcvrn2: (Segmentation:26+ somites, RNA in situ); (Pharyngula:Prim-15, RNA in situ) PMID:26246494; 8 more
- rcvrn3: (Larval:Protruding-mouth, RNA in situ) PMID:29945867; (Pharyngula:Prim-15, RNA in situ) PMID:26246494
- rcvrna: (Larval:Protruding-mouth, RNA in situ) PMID:29945867; (Pharyngula:Prim-15, RNA in situ) PMID:26246494
- rcvrnb: (Pharyngula:Prim-15, RNA in situ) PMID:26246494; (Larval:Protruding-mouth, RNA in situ) PMID:29945867
- rdh5: (Segmentation:26+ somites, RNA in situ); (Segmentation:20-25 somites, RNA in situ); 6 more
- rdh8a: (Segmentation:20-25 somites, RNA in situ); (Pharyngula:Prim-15, RNA in situ); 5 more
- rgcc: (Segmentation:26+ somites, RNA in situ); (Pharyngula:Prim-25, RNA in situ); 5 more
- rgra: (Segmentation:26+ somites, RNA in situ); (Pharyngula:Prim-15, RNA in situ); 8 more
- rgrb: (Segmentation:14-19 somites, RNA in situ); (Pharyngula:Prim-5, RNA in situ); 5 more
- rho: (Adult, expression assay) PMID:26450929; (Pharyngula:High-pec, RNA in situ); 2 more
- rhol: (Adult, expression assay) PMID:26450929
- rhpn2 (rhophilin, Rho GTPase binding protein 2): (Segmentation:26+ somites, RNA in situ); (Pharyngula:Prim-5, RNA in situ); 5 more
- rlbp1a: (Pharyngula:High-pec, RNA in situ); (Pharyngula:Prim-15, RNA in situ); 12 more
- rlbp1b: (Pharyngula:Prim-5, RNA in situ) PMID:18502992; (Pharyngula:Prim-5, RNA in situ) PMID:18701683; 10 more
- robo1: (Segmentation:26+ somites, RNA in situ); (Segmentation:20-25 somites, RNA in situ); 4 more
- rogdi: (Pharyngula:Prim-15, RNA in situ); (Pharyngula:Prim-25, RNA in situ)
- rorab: (Pharyngula:Prim-25, RNA in situ) PMID:17997606; (Pharyngula:Prim-25, RNA in situ) PMID:17374568
- rorb: (Pharyngula:Prim-25, RNA in situ) PMID:17374568
- rorca: (Larval:Day 4, RNA in situ) PMID:17374568; (Larval:Protruding-mouth, RNA in situ) PMID:17374568; 11 more
- rorcb: (Larval:Day 5, RNA in situ); (Pharyngula:Prim-25, RNA in situ); 8 more
- rpe65a: (Pharyngula:Prim-25, RNA in situ) PMID:17868371; (Pharyngula:Prim-25, RNA in situ); 10 more
- rrad: (Pharyngula:Prim-25, RNA in situ); (Pharyngula:High-pec, RNA in situ); 5 more
- rrh: (Adult, expression assay) PMID:26450929
- rrp1: (Pharyngula:Prim-15, RNA in situ); (Pharyngula:Prim-25, RNA in situ)
- rs1a: (Hatching:Long-pec, RNA in situ); (Pharyngula:High-pec, RNA in situ); 2 more
- rtbdn: (Pharyngula:Prim-5, RNA in situ); (Pharyngula:Prim-25, RNA in situ); 5 more
- rxfp1 (relaxin family peptide receptor 1): (Larval:Protruding-mouth, RNA in situ) PMID:21158758; (Pharyngula:Prim-5, RNA in situ) PMID:21158758; 1 more
- rxfp2l: (Pharyngula:High-pec, RNA in situ); (Pharyngula:Prim-15, RNA in situ); 5 more
- rxfp3.2b: (Larval:Day 4, RNA in situ) PMID:24147554; (Hatching:Long-pec, RNA in situ) PMID:24147554
- rxfp3.3b: (Larval:Protruding-mouth, RNA in situ) PMID:25384467; (Larval:Day 4, RNA in situ) PMID:25384467
- saga: (Pharyngula:High-pec, RNA in situ); (Segmentation:26+ somites, RNA in situ); 6 more
- sagb (S-antigen; retina and pineal gland (arrestin) b): (Adult, immunohistochemistry) PMID:18655843
- sall1a: (Pharyngula:Prim-15, RNA in situ); (Segmentation:20-25 somites, RNA in situ); 5 more
- sall3a: (Segmentation:26+ somites, RNA in situ) PMID:12590351; (Pharyngula:Prim-5, RNA in situ) PMID:12590351
- sall4: (Segmentation:26+ somites, RNA in situ); (Pharyngula:Prim-25, RNA in situ); 4 more
- samsn1b: (Segmentation:14-19 somites, RNA in situ); (Pharyngula:High-pec, RNA in situ); 6 more
- sb:cb101: (Pharyngula:Prim-25, RNA in situ); (Hatching:Long-pec, RNA in situ); 2 more
- sb:cb11: (Segmentation:14-19 somites, RNA in situ); (Pharyngula:Prim-15, RNA in situ); 6 more
- sb:cb128: (Segmentation:14-19 somites, RNA in situ)
- sb:cb322 (sb:cb322): (Pharyngula:High-pec, RNA in situ); (Hatching:Long-pec, RNA in situ)
- sb:cb592: (Segmentation:26+ somites, RNA in situ); (Pharyngula:Prim-5, RNA in situ); 1 more
- sb:cb81: (Segmentation:14-19 somites, RNA in situ)
- sb:cb979: (Pharyngula:Prim-25, RNA in situ); (Pharyngula:Prim-5, RNA in situ); 3 more
- scg3 (secretogranin III): (Segmentation:20-25 somites, RNA in situ); (Pharyngula:Prim-25, RNA in situ); 6 more
- scg5: (Pharyngula:High-pec, RNA in situ); (Pharyngula:Prim-15, RNA in situ); 5 more
- schip1: (Segmentation:20-25 somites, RNA in situ); (Pharyngula:Prim-5, RNA in situ); 1 more
- sdc3: (Segmentation:14-19 somites, RNA in situ) PMID:23434743
- sephs3: (Segmentation:26+ somites, RNA in situ); (Segmentation:20-25 somites, RNA in situ); 1 more
- septin3: (Segmentation:26+ somites, RNA in situ); (Segmentation:20-25 somites, RNA in situ); 5 more
- sgk1: (Hatching:Long-pec, RNA in situ); (Pharyngula:Prim-5, RNA in situ); 5 more
- sh3bgrl2: (Pharyngula:Prim-15, RNA in situ); (Pharyngula:Prim-5, RNA in situ); 5 more
- sh3gl2a: (Segmentation:20-25 somites, RNA in situ); (Segmentation:26+ somites, RNA in situ); 7 more
- si:ch211-170d8.2: (Pharyngula:Prim-25, RNA in situ); (Pharyngula:Prim-15, RNA in situ)
- si:ch211-197h24.9 (si:ch211-197h24.9): (Pharyngula:Prim-15, RNA in situ); (Pharyngula:Prim-25, RNA in situ)
- si:ch211-285f17.1: (Pharyngula:Prim-5, RNA in situ)
- si:dkey-220f10.4: (Pharyngula:Prim-15, RNA in situ); (Pharyngula:Prim-25, RNA in situ); 5 more
- si:dkey-85k7.7 (si:dkey-85k7.7): (Pharyngula:High-pec, RNA in situ); (Hatching:Long-pec, RNA in situ); 4 more
- sipa1l1: (Segmentation:20-25 somites, RNA in situ); (Pharyngula:Prim-5, RNA in situ); 1 more
- skida1: (Pharyngula:Prim-25, RNA in situ); (Pharyngula:Prim-15, RNA in situ)
- slc12a7b: (Pharyngula:High-pec, RNA in situ); (Hatching:Long-pec, RNA in situ)
- slc16a3b: (Pharyngula:Prim-15, RNA in situ); (Pharyngula:Prim-5, RNA in situ); 3 more
- slc17a6b (solute carrier family 17 member 6b): (Larval:Day 4, RNA in situ) PMID:17196531
- slc25a3a: (Pharyngula:Prim-25, RNA in situ); (Pharyngula:High-pec, RNA in situ); 3 more
- slc2a3a: (Pharyngula:Prim-25, RNA in situ) PMID:31507372
- slc3a2a (solute carrier family 3 member 2a): (Pharyngula:Prim-15, RNA in situ); (Pharyngula:High-pec, RNA in situ); 5 more
- slc3a2b: (Segmentation:26+ somites, RNA in situ); (Pharyngula:Prim-5, RNA in situ); 5 more
- slc6a3: (Segmentation:26+ somites, RNA in situ) PMID:16498236
- slc6a4a: (Larval:Protruding-mouth, RNA in situ) PMID:18839395; (Pharyngula:High-pec, RNA in situ) PMID:16498236
- slc6a6b (solute carrier family 6 member 6b): (Pharyngula:Prim-25, RNA in situ) PMID:18407297; (Hatching:Long-pec, RNA in situ) PMID:18407297
- slitrk2 (SLIT and NTRK-like family, member 2): (Pharyngula:Prim-5, RNA in situ); (Hatching:Long-pec, RNA in situ) PMID:24123428; 4 more
- smad9: (Pharyngula:Prim-5, RNA in situ); (Pharyngula:Prim-25, RNA in situ); 6 more
- smo: (Pharyngula:Prim-5, RNA in situ) PMID:11493557
- smox: (Segmentation:26+ somites, RNA in situ); (Pharyngula:Prim-15, RNA in situ); 5 more
- snap25b: (Pharyngula:Prim-5, RNA in situ); (Pharyngula:Prim-15, RNA in situ); 3 more
- sncgb: (Hatching:Long-pec, RNA in situ); (Larval:Day 5, RNA in situ); 7 more
- socs1a: (Pharyngula:Prim-5, RNA in situ) PMID:21421851; (Hatching:Long-pec, RNA in situ) PMID:21421851
- soul4: (Hatching:Pec-fin, RNA in situ) PMID:21440679; (Pharyngula:Prim-5, RNA in situ) PMID:21440679
- sox11a: (Segmentation:20-25 somites, RNA in situ); (Pharyngula:Prim-5, RNA in situ) PMID:10741422; 3 more
- sox21b: (Pharyngula:Prim-5, RNA in situ) PMID:21492149
- sox9b: (Segmentation:14-19 somites, RNA in situ) PMID:24818983; (Segmentation:26+ somites, RNA in situ); 4 more
- spock3: (Pharyngula:Prim-25, RNA in situ); (Pharyngula:Prim-15, RNA in situ)
- spry1: (Segmentation:26+ somites, RNA in situ) PMID:18729221
- st8sia3: (Pharyngula:Prim-25, RNA in situ) PMID:18642128
- stm: (Segmentation:20-25 somites, RNA in situ); (Pharyngula:High-pec, RNA in situ); 7 more
- stmn2a: (Pharyngula:Prim-5, RNA in situ) PMID:19272335
- stmn2b: (Segmentation:20-25 somites, RNA in situ); (Pharyngula:Prim-5, RNA in situ) PMID:19272335; 2 more
- stmn4: (Hatching:Long-pec, RNA in situ); (Pharyngula:High-pec, RNA in situ)
- stox1: (Pharyngula:High-pec, RNA in situ); (Pharyngula:Prim-25, RNA in situ); 2 more
- stra6: (Pharyngula:Prim-15, RNA in situ); (Segmentation:14-19 somites, RNA in situ); 10 more
- sulf2a: (Pharyngula:Prim-5, RNA in situ); (Pharyngula:Prim-15, RNA in situ); 3 more
- suz12a: (Hatching:Long-pec, RNA in situ) PMID:29985950
- svila: (Pharyngula:Prim-25, RNA in situ); (Segmentation:20-25 somites, RNA in situ); 5 more
- syn1: (Pharyngula:Prim-15, RNA in situ) PMID:25239370; (Pharyngula:Prim-5, RNA in situ) PMID:25239370; 1 more
- syn2a (synapsin IIa): (Pharyngula:Prim-15, RNA in situ) PMID:25239370; (Larval:Protruding-mouth, RNA in situ) PMID:25239370; 1 more
- syn2b: (Pharyngula:Prim-15, RNA in situ) PMID:25239370
- syn3: (Larval:Protruding-mouth, RNA in situ) PMID:25239370; (Pharyngula:Prim-15, RNA in situ) PMID:25239370
- syngr1a: (Hatching:Long-pec, RNA in situ); (Pharyngula:High-pec, RNA in situ); 5 more
- synprb: (Pharyngula:Prim-25, RNA in situ); (Larval:Protruding-mouth, RNA in situ); 1 more
- syt1a: (Pharyngula:Prim-15, RNA in situ); (Pharyngula:High-pec, RNA in situ); 5 more
- syt5a: (Hatching:Long-pec, RNA in situ); (Pharyngula:High-pec, RNA in situ); 6 more
- syt5b: (Segmentation:26+ somites, RNA in situ); (Segmentation:20-25 somites, RNA in situ); 6 more
- tac1: (Pharyngula:Prim-5, RNA in situ) PMID:23528978
- tacc2: (Pharyngula:Prim-5, RNA in situ); (Segmentation:26+ somites, RNA in situ); 1 more
- tanc2b: (Hatching:Long-pec, RNA in situ) PMID:36534563
- tbx2b: (Pharyngula:Prim-15, RNA in situ); (Pharyngula:High-pec, RNA in situ); 14 more
- tbx3a: (Pharyngula:Prim-5, RNA in situ) PMID:31488564
- tcf12: (Larval:Protruding-mouth, RNA in situ) PMID:31188878
- tdgf1: (Pharyngula:Prim-15, RNA in situ); (Pharyngula:Prim-25, RNA in situ); 7 more
- tead3a: (Segmentation:26+ somites, RNA in situ); (Pharyngula:Prim-5, RNA in situ); 5 more
- tefa: (Hatching:Long-pec, RNA in situ) PMID:20854132
- tefb: (Hatching:Pec-fin, RNA in situ) PMID:20854132
- thbs3a: (Hatching:Long-pec, RNA in situ); (Pharyngula:High-pec, RNA in situ); 1 more
- tlcd3ba: (Pharyngula:Prim-5, RNA in situ); (Segmentation:26+ somites, RNA in situ); 5 more
- tmem229b: (Segmentation:20-25 somites, RNA in situ); (Pharyngula:Prim-5, RNA in situ); 3 more
- tmem237b: (Pharyngula:High-pec, RNA in situ); (Hatching:Long-pec, RNA in situ)
- tmtops2a: (Larval:Day 6, RNA in situ) PMID:23776409; (Adult, expression assay) PMID:26450929; 1 more
- tmtops2b: (Adult, expression assay) PMID:26450929
- tmtops3a: (Adult, expression assay) PMID:26450929
- tmtops3b: (Adult, expression assay) PMID:26450929
- tmtopsa: (Adult, expression assay) PMID:26450929
- tmtopsb: (Adult, expression assay) PMID:26450929
- tmx3a: (Segmentation:26+ somites, RNA in situ); (Pharyngula:High-pec, RNA in situ); 6 more
- tp53inp1: (Segmentation:14-19 somites, RNA in situ)
- tph1a: (Pharyngula:Prim-15, RNA in situ); (Pharyngula:High-pec, RNA in situ); 6 more
- tph1b: (Larval:Protruding-mouth, RNA in situ) PMID:25478689
- tph2: (Adult, RNA in situ) PMID:17304529; (Pharyngula:Prim-25, RNA in situ); 7 more
- tpi1b: (Segmentation:26+ somites, RNA in situ); (Hatching:Long-pec, RNA in situ); 5 more
- tpm2: (Segmentation:14-19 somites, RNA in situ)
- tpm4b: (Pharyngula:Prim-25, RNA in situ); (Pharyngula:Prim-15, RNA in situ)
- trpm3: (Larval:Protruding-mouth, RNA in situ) PMID:23908157; (Hatching:Long-pec, RNA in situ) PMID:23908157
- trpm7: (Segmentation:20-25 somites, RNA in situ); (Segmentation:26+ somites, RNA in situ); 1 more
- tuba1b: (Pharyngula:Prim-5, RNA in situ); (Segmentation:26+ somites, RNA in situ); 1 more
- tulp1a: (Pharyngula:Prim-5, RNA in situ) PMID:36396940
- tulp1b: (Pharyngula:Prim-5, RNA in situ) PMID:36396940
- twf1b: (Pharyngula:Prim-25, RNA in situ); (Hatching:Long-pec, RNA in situ); 5 more
- txndc12: (Pharyngula:Prim-5, RNA in situ) PMID:30359749
- txnipa: (Pharyngula:Prim-5, RNA in situ); (Segmentation:20-25 somites, RNA in situ); 1 more
- unc119a1: (Segmentation:14-19 somites, RNA in situ) PMID:31055152; (Hatching:Long-pec, RNA in situ) PMID:31055152
- unc119a2: (Pharyngula:Prim-5, RNA in situ) PMID:31055152; (Segmentation:14-19 somites, RNA in situ) PMID:31055152
- unc119b: (Larval:Protruding-mouth, RNA in situ) PMID:27079236; (Hatching:Long-pec, RNA in situ) PMID:27079236
- unc119c (unc-119 lipid binding chaperone c): (Hatching:Long-pec, RNA in situ) PMID:31055152; (Hatching:Long-pec, RNA in situ) PMID:27079236; 6 more
- unc5a: (Pharyngula:Prim-25, RNA in situ) PMID:23806443; (Hatching:Long-pec, RNA in situ) PMID:23806443
- unc5b: (Pharyngula:Prim-5, RNA in situ) PMID:23806443
- valopa: (Adult, expression assay) PMID:26450929
- valopb: (Adult, expression assay) PMID:26450929
- vamp2: (Hatching:Long-pec, RNA in situ); (Segmentation:26+ somites, RNA in situ); 5 more
- wnt1: (Segmentation:10-13 somites, RNA in situ) PMID:15175248
- wnt3a: (Hatching:Long-pec, RNA in situ) PMID:22180728
- wnt4: (Pharyngula:Prim-25, RNA in situ); (Pharyngula:Prim-15, RNA in situ)
- wnt8b: (Pharyngula:Prim-5, RNA in situ) PMID:7600994; (Segmentation:14-19 somites, RNA in situ) PMID:7600994
- wu:fq19e02: (Pharyngula:Prim-5, RNA in situ)
- xirp2a: (Pharyngula:Prim-15, RNA in situ); (Pharyngula:Prim-25, RNA in situ)
- yap1: (Larval:Protruding-mouth, RNA in situ) PMID:24598795
- ypel1: (Pharyngula:High-pec, RNA in situ); (Hatching:Long-pec, RNA in situ)
- zbtb10 (zinc finger and BTB domain containing 10): (Pharyngula:Prim-25, RNA in situ); (Pharyngula:Prim-15, RNA in situ); 3 more
- zgc:109982: (Segmentation:14-19 somites, RNA in situ)
- zgc:112052: (Pharyngula:Prim-5, RNA in situ); (Segmentation:26+ somites, RNA in situ); 1 more

Further genes annotated to more specific terms (1):
celsr3
